Factor: SOX21 (SRY-box transcription factor 21)
Species: Homo sapiens
Database: ChIP-Atlas target genes
Method: ChIP-seq peaks within 5 kb of the transcription start site, averaged over public experiments; at most 1,000 genes are listed

Genes ranked by mean peak score (85):
- FRG2C (FSHD region gene 2 family member C)
- BFSP1 (beaded filament structural protein 1)
- ITPRIP (inositol 1,4,5-trisphosphate receptor interacting protein)
- GXYLT2 (glucoside xylosyltransferase 2)
- FRG2 (FSHD region gene 2)
- PFKM (phosphofructokinase, muscle)
- FAM107A (family with sequence similarity 107 member A)
- DUX4 (double homeobox 4)
- PCDH8 (protocadherin 8)
- RAX (retina and anterior neural fold homeobox)
- RPS29 (ribosomal protein S29)
- KLHL4 (kelch like family member 4)
- ECE1 (endothelin converting enzyme 1)
- MTF2 (metal response element binding transcription factor 2)
- NES (nestin)
- LMCD1 (LIM and cysteine rich domains 1)
- DNMT3B (DNA methyltransferase 3 beta)
- KMT2A (lysine methyltransferase 2A)
- TNC (tenascin C)
- NRCAM (neuronal cell adhesion molecule)
- WFDC8 (WAP four-disulfide core domain 8)
- SOCS3 (suppressor of cytokine signaling 3)
- RGR (retinal G protein coupled receptor)
- LRIT1 (leucine rich repeat, Ig-like and transmembrane domains 1)
- TRIB2 (tribbles pseudokinase 2)
- FBLN1 (fibulin 1)
- CCDC200 (coiled-coil domain containing 200)
- LMO3 (LIM domain only 3)
- SLC6A8 (solute carrier family 6 member 8)
- PNCK (pregnancy up-regulated nonubiquitous CaM kinase)
- MTUS1 (microtubule associated scaffold protein 1)
- LRMDA (leucine rich melanocyte differentiation associated)
- ACSL1 (acyl-CoA synthetase long chain family member 1)
- PHF24 (PHD finger protein 24)
- ICMT (isoprenylcysteine carboxyl methyltransferase)
- HES3 (hes family bHLH transcription factor 3)
- ERMN (ermin)
- HYCC1 (hyccin PI4KA lipid kinase complex subunit 1)
- FAM120B (family with sequence similarity 120 member B)
- GSTA4 (glutathione S-transferase alpha 4)
- DGLUCY (D-glutamate cyclase)
- SYTL2 (synaptotagmin like 2)
- PPP2R2B (protein phosphatase 2 regulatory subunit Bbeta)
- KDM3A (lysine demethylase 3A)
- MTRNR2L8 (MT-RNR2 like 8 (pseudogene))
- PYDC5 (pyrin domain containing 5)
- MRPL44 (mitochondrial ribosomal protein L44)
- IFI16 (interferon gamma inducible protein 16)
- LMF1 (lipase maturation factor 1)
- HIP1R (huntingtin interacting protein 1 related)
- BFSP2 (beaded filament structural protein 2)
- LFNG (LFNG O-fucosylpeptide 3-beta-N-acetylglucosaminyltransferase)
- STRA6 (signaling receptor and transporter of retinol STRA6)
- SACS (sacsin molecular chaperone)
- ZNF436 (zinc finger protein 436)
- GFRA1 (GDNF family receptor alpha 1)
- ALDH2 (aldehyde dehydrogenase 2 family member)
- FIGNL2 (fidgetin like 2)
- FZD8 (frizzled class receptor 8)
- FRRS1L (ferric chelate reductase 1 like)
- TAGLN3 (transgelin 3)
- PTPRZ1 (protein tyrosine phosphatase receptor type Z1)
- CARD14 (caspase recruitment domain family member 14)
- TTYH1 (tweety family member 1)
- YWHAQ (tyrosine 3-monooxygenase/tryptophan 5-monooxygenase activation protein theta)
- LLGL1 (LLGL scribble cell polarity complex component 1)
- USP17L15 (ubiquitin specific peptidase 17 like family member 15)
- KRT23 (keratin 23)
- GCSAM (germinal center associated signaling and motility)
- ANK2 (ankyrin 2)
- TMEM132B (transmembrane protein 132B)
- CFAP20 (cilia and flagella associated protein 20)
- NRG1 (neuregulin 1)
- LIN28B (lin-28 RNA binding posttranscriptional regulator B)
- ZNF85 (zinc finger protein 85)
- GAGE7 (G antigen 7)
- GAGE6 (G antigen 6)
- GAGE5 (G antigen 5)
- GAGE4 (G antigen 4)
- GAGE12I (G antigen 12I)
- GAGE12F (G antigen 12F)
- GAGE12B (G antigen 12B)
- BAHCC1 (BAH domain and coiled-coil containing 1)
- TMEM74 (transmembrane protein 74)
- GSE1 (Gse1 coiled-coil protein)
